Organism: Homo sapiens
Source: DSigDB
Evidence: text mining of abstracts

Genes named with it (15):
- APRT (adenine phosphoribosyltransferase): PMID 23193598, 24098113, 21693068, 24040003, 22162759, 23834289
- ATP8A2 (ATPase phospholipid transporting 8A2): PMID 22084975, 21693068, 22118797, 22996386, 21127066
- CAMP (cathelicidin antimicrobial peptide): PMID 22748630, 20675476, 19926649, 21575704, 22216004, 21330441
- HMGB1 (high mobility group box 1): PMID 20338589, 23438770, 20618136, 20664360, 20236051, 20386499
- IL10 (interleukin 10): PMID 23438770, 23302299, 20490762, 21984710, 23363368, 23775284
- IL6 (interleukin 6): PMID 21154847, 22624003, 20338589, 21993958, 21811691, 23302299
- IRF6 (interferon regulatory factor 6): PMID 20149243, 21395144, 24905681, 20155986, 23070157, 23399260
- KSR1 (kinase suppressor of ras 1): PMID 24062483, 23054701, 24270131, 20152058, 20220788, 23782384
- NDUFA2 (NADH:ubiquinone oxidoreductase subunit A2): PMID 23302299, 23489281, 21920367, 21784459, 24389483
- OPTN (optineurin): PMID 23399260, 21811691, 24220658, 22437006, 22440828, 23859622
- PRDX2 (peroxiredoxin 2): PMID 22195566, 22662189, 24123816, 20220788, 21986630, 20974818
- RBP3 (retinol binding protein 3): PMID 19939497, 19939497, 21266840, 21833535, 20593274
- TLR2 (toll like receptor 2): PMID 23489281, 20107166, 22534007, 24631926, 20729214, 20664360
- TLR4 (toll like receptor 4): PMID 22949553, 24643512, 21518971, 22448747, 22448747, 24303060
- TNF (tumor necrosis factor): PMID 22624003, 24220658, 23642845, 19874568, 20219877, 20490762

Compound: Aerosporin
